Organism: Homo sapiens
Source: GeneSigDB
Tissue: Stem Cell
Study organism: Human
Platform: affy_HG-U95Av2
Source paper: PMID 15246160, table51

Genes (12):
VWF, PF4, PDGFA, BDNF, PPBP, VEGFC, EREG, TGFB1, NAMPT, CXCL8, AREG, MDK

Signature: StemCell_Shim04_12genes
Table 5. Cytokine/growth factor-associated genes ?See table 1
